Organism: Homo sapiens
Source: CellMarker 2.0
Tissue: Aorta
Condition: normal

Marker genes (2):
- RUNX2 (RUNX family transcription factor 2): experiment (PMID 35190902)
- SPP1 (secreted phosphoprotein 1): reported as OPN; experiment (PMID 35190902)

Cell type: Osteocyte, Aorta
Cell Ontology: CL:0000137
Papers: MicroRNA-22 promoted osteogenic differentiation of valvular interstitial cells by inhibiting CAB39 expression during aortic valve calcification. Cellular and molecular life sciences : CMLS 2022 (PMID 35190902)
